Organism: Homo sapiens
Source: DGIdb

Targets (9):
- ESR1 (estrogen receptor 1): FDA, PharmGKB
- ESR2 (estrogen receptor 2): PharmGKB
- GNRH1 (gonadotropin releasing hormone 1): TTD
- GNRHR (gonadotropin releasing hormone receptor): agonist; ChEMBL, GuideToPharmacology
- GSR (glutathione-disulfide reductase): NCI
- LHCGR (luteinizing hormone/choriogonadotropin receptor): TEND, TdgClinicalTrial
- MYOD1 (myogenic differentiation 1): NCI
- PGR (progesterone receptor): FDA, PharmGKB
- SLCO1B1 (solute carrier organic anion transporter family member 1B1): PharmGKB

Compound: GOSERELIN ACETATE
